Organism: Mus musculus
Source: Gene Ontology annotations
Aspect: cellular component
Evidence codes: IEA electronic annotation; NAS non-traceable author statement; TAS traceable author statement

Genes annotated directly (1):
- Col24a1: part of, TAS PMID:21421911; NAS PMID:29853175; IEA

GO term: collagen type XXIV trimer
A collagen homotrimer of alpha1(XXIV) chains; type XXIV collagen triple helices may participate in regulating type I collagen fibrillogenesis at specific anatomical locations during fetal development.
Identifier: GO:1990323
Parent terms: is a fibrillar collagen trimer
